Organism: Homo sapiens
Source: Harmonizome dataset GeneRIF Biological Term Annotations
Set type: biological term
Association: gene-biological term associations from literature-supported statements describing functions of genes
Measurement: association by literature curation

Genes (42):
- KRAS (KRas proto-oncogene, GTPase)
- PTGS2 (prostaglandin-endoperoxide synthase 2)
- CAV1 (caveolin 1)
- MAML2 (mastermind like transcriptional coactivator 2)
- POU5F1 (POU class 5 homeobox 1)
- CRTC3 (CREB regulated transcription coactivator 3)
- CDKN2A (cyclin dependent kinase inhibitor 2A)
- KRT13 (keratin 13)
- PLAU (plasminogen activator, urokinase)
- EGFR (epidermal growth factor receptor)
- GATA3 (GATA binding protein 3)
- CD24 (CD24 molecule)
- REG4 (regenerating family member 4)
- CRTC1 (CREB regulated transcription coactivator 1)
- MGMT (O-6-methylguanine-DNA methyltransferase)
- KCNH2 (potassium voltage-gated channel subfamily H member 2)
- EBAG9 (estrogen receptor binding site associated antigen 9)
- DEFA6 (defensin alpha 6)
- CDH1 (cadherin 1)
- IGF2BP3 (insulin like growth factor 2 mRNA binding protein 3)
- PTEN (phosphatase and tensin homolog)
- TOP2A (DNA topoisomerase II alpha)
- CD44 (CD44 molecule (IN blood group))
- ALDH1A1 (aldehyde dehydrogenase 1 family member A1)
- SOX10 (SRY-box transcription factor 10)
- MKI67 (marker of proliferation Ki-67)
- NANOG (Nanog homeobox)
- FAP (fibroblast activation protein alpha)
- DEFA5 (defensin alpha 5)
- TP53 (tumor protein p53)
- VEGFA (vascular endothelial growth factor A)
- TP63 (tumor protein p63)
- CRYAB (crystallin alpha B)
- CTNNB1 (catenin beta 1)
- CDX2 (caudal type homeobox 2)
- FGFR2 (fibroblast growth factor receptor 2)
- MCM2 (minichromosome maintenance complex component 2)
- KRT18 (keratin 18)
- REG1B (regenerating family member 1 beta)
- REG3A (regenerating family member 3 alpha)
- REG1A (regenerating family member 1 alpha)
- KRT10 (keratin 10)

Set: metaplastic
